Organism: Xenopus tropicalis
Source: Alliance of Genome Resources disease annotations
Evidence codes: IEA electronic annotation

Associated genes (2):
- il10 (interleukin 10): marker via orthology, IEA based on Il10 (Rno)
- il10ra (interleukin 10 receptor subunit alpha): marker via orthology, IEA based on Il10ra (Rno)

Further genes annotated to more specific terms (156):
reps1 myo9a mal tmem163 ap1s2 ppara borcs7 wdr81 eif2b3 pomk cnp eif2s3 ccdc88c LOC100491214 folr1 LOC100491668 rars1 mmp2 pank2 ccdc85c bok hyls1 vps11 clcn2 acbd5
e2f5 ak7 LOC100494563 LOC100487834 dpysl5 mboat7 eif2b1 eif2s2 aspa cst8 wdr45 pank1 polr1a degs1 sox3 pank3 hikeshi c4h19orf12 tango2 pank4 sncb plp1 acer3 fbp2 eprs1
MGC75752 timp1 ppcdc ccdc39 fthi aars2 sdha LOC100498318 polr3b ufm1 eif2b2 p4hb pycr1 abcd2 trip12 XB22041735 aimp1 acsbg2 eif2s1 nkx6-2 acsbg1 dcakd hdac6 wipi2 hepacam
trim71 hydin tmem67 polr3a sod2 notch3 gjc2 sec24d znf423 lamb1 atp11a kif7 ccdc22 coasy cldn11 aars1 XB5862139 lmnb1 hspd1 nme7 hycc2 ntf3 hycc1 itgb1 htra1
wipi1 naga htra4 elovl7 eif2b4 mlc1 snca smarcc1 celsr2 abcd1 stk36 XB990108 polr3k l1cam slc35b2 eif2b5 ndufab1 gprc5b zic4 bcan rnf220 aqp1 dars2 vps35l acox1
hmgb1 ak9 tmem106b crb2 polr1d.2 tmem63a polg ulk4 add1 rnaset2 dpcd abcd3 tubb4a zic3 pla2g6 mpdz crata mmp9.2 nme5 sncg aimp2 kif27 nphp3 pex5 polr1c
ak8 washc5 cfap43 aqp4 csf1r elovl1

Disease: cerebral degeneration
A brain disease that is characterized by loss of structure or function of neurons, including death of neurons and loss of brain tissue.
Identifier: DOID:1443
Synonyms: brain degeneration
Parent terms: is a brain disease
Child terms with annotated genes: Alpers-Huttenlocher syndrome (3); leukodystrophy (81); hydrocephalus (53); neuroaxonal dystrophy (25)
